receptor-receptor interaction
Bos taurus, Gene Ontology annotations

The aggregation, arrangement and bonding together of two or more different receptor complexes that individually undergo combination with a hormone, neurotransmitter, drug or intracellular messenger to form a higher level receptor complex. The formation of the higher level complex initiates a change in cell function.

Identifier: GO:0090722
Synonyms: hetero-receptor complex formation
Parent terms: is a signaling receptor binding
Aspect: molecular function
Evidence codes: IEA electronic annotation

Genes annotated directly (3):
- FGF2 (fibroblast growth factor 2): enables, IEA
- HTR1A (5-hydroxytryptamine receptor 1A): enables, IEA
- FGF20 (fibroblast growth factor 20): enables, IEA
